# cell adhesion molecule production

Organism: Danio rerio
Source: ZFIN single-gene phenotypes, by affected structure or process
Aspect: biological process

The appearance of a cell adhesion molecule due to biosynthesis or secretion.

Genes whose perturbation gives this phenotype (2):
- myo5b (myosin VB): (increased occurrence) myo5b<tt221/tt221> ZDB-PUB-210928-19; (increased occurrence) myo5b<t30835/t30835> ZDB-PUB-210928-19; (increased occurrence) myo5b<t30834/t30834> ZDB-PUB-210928-19
- rhs: (increased occurrence) rhs<t30505/t30505> ZDB-PUB-210928-19

Identifier: GO:0060352
Parent terms: is a cellular process
